negative regulation of keratinocyte apoptotic process
Macaca mulatta, Gene Ontology annotations

Any process that stops, prevents or reduces the frequency, rate or extent of keratinocyte apoptotic process.

Identifier: GO:1902173
Synonyms: down regulation of keratinocyte apoptotic process; down-regulation of keratinocyte apoptotic process; downregulation of keratinocyte apoptotic process
Parent terms: is a regulation of keratinocyte apoptotic process; is a negative regulation of epithelial cell apoptotic process
Regulates: negatively regulates keratinocyte apoptotic process
Aspect: biological process
Evidence codes: IEA electronic annotation

Genes annotated directly (1):
- SERPINB13 (serpin family B member 13): involved in, IEA
